# 'de novo' protein folding

Organism: Candida parapsilosis CDC317
Source: Gene Ontology annotations
Aspect: biological process
Evidence codes: IEA electronic annotation

The process of assisting in the folding of a nascent peptide chain into its correct tertiary structure.

Genes annotated directly (1):
- CPAR2_401590 (uncharacterized protein): acts upstream of or within, IEA

Identifier: GO:0006458
Synonyms: nascent chain protein folding
Parent terms: is a protein folding
